GO term: lactic acid secretion
Species: Homo sapiens
Database: Gene Ontology annotations
Description: The controlled release of lactic acid, 2-hydroxypropanoic acid, by a cell or a tissue.
Identifier: GO:0046722
Synonyms: lactate secretion
Parent terms: is a plasma membrane lactate transport; is a acid secretion
Aspect: biological process
Evidence codes: IEA electronic annotation

Genes annotated directly (1):
- ACACB (acetyl-CoA carboxylase beta): involved in, IEA
